integrin alphaIIb-beta3 complex
Mus musculus, Gene Ontology annotations

An integrin complex that comprises one alphaIIb subunit and one beta3 subunit.

Identifier: GO:0070442
Synonyms: alphaIIb-beta3 integrin complex
Parent terms: is a integrin complex
Aspect: cellular component
Evidence codes: IBA biological aspect of ancestor; IDA direct assay; IEA electronic annotation; ISO sequence orthology

Genes annotated directly (3):
- Tspan32 (tetraspanin 32): part of, IDA PMID:16720835
- Itga2b (integrin alpha 2b): part of, IBA; IEA; ISO
- Itgb3 (integrin beta 3): part of, IEA; ISO
